microRNA set: GO0051090 regulation of sequence specific dna binding transcription factor activity
Species: Homo sapiens
Database: miEAA, miRWalk GO mature

microRNAs (100):
- hsa-let-7a-5p
- hsa-let-7b-5p
- hsa-let-7c-5p
- hsa-let-7e-5p
- hsa-miR-1-3p
- hsa-miR-100-5p
- hsa-miR-101-3p
- hsa-miR-106b-3p
- hsa-miR-106b-5p
- hsa-miR-10a-5p
- hsa-miR-122-5p
- hsa-miR-1229-3p
- hsa-miR-1236-3p
- hsa-miR-124-3p
- hsa-miR-125a-5p
- hsa-miR-125b-5p
- hsa-miR-128-3p
- hsa-miR-130b-3p
- hsa-miR-132-3p
- hsa-miR-134-5p
- hsa-miR-139-5p
- hsa-miR-140-3p
- hsa-miR-141-3p
- hsa-miR-148b-3p
- hsa-miR-149-5p
- hsa-miR-153-3p
- hsa-miR-155-5p
- hsa-miR-15a-5p
- hsa-miR-15b-5p
- hsa-miR-16-5p
- hsa-miR-17-5p
- hsa-miR-181a-5p
- hsa-miR-181b-5p
- hsa-miR-182-5p
- hsa-miR-183-5p
- hsa-miR-186-5p
- hsa-miR-188-5p
- hsa-miR-18a-3p
- hsa-miR-192-5p
- hsa-miR-193b-3p
- hsa-miR-196a-5p
- hsa-miR-197-3p
- hsa-miR-199a-3p
- hsa-miR-19b-3p
- hsa-miR-200a-3p
- hsa-miR-204-5p
- hsa-miR-20a-5p
- hsa-miR-21-5p
- hsa-miR-214-3p
- hsa-miR-215-5p
- hsa-miR-218-5p
- hsa-miR-22-3p
- hsa-miR-221-3p
- hsa-miR-222-3p
- hsa-miR-223-3p
- hsa-miR-23a-3p
- hsa-miR-24-3p
- hsa-miR-25-3p
- hsa-miR-26a-5p
- hsa-miR-26b-5p
- hsa-miR-27a-3p
- hsa-miR-27b-3p
- hsa-miR-28-5p
- hsa-miR-29b-3p
- hsa-miR-29c-3p
- hsa-miR-30a-5p
- hsa-miR-32-5p
- hsa-miR-320a-3p
- hsa-miR-320b
- hsa-miR-324-5p
- hsa-miR-335-5p
- hsa-miR-33a-5p
- hsa-miR-340-5p
- hsa-miR-342-3p
- hsa-miR-34a-5p
- hsa-miR-374b-5p
- hsa-miR-378a-3p
- hsa-miR-421
- hsa-miR-423-3p
- hsa-miR-425-5p
- hsa-miR-483-5p
- hsa-miR-499a-5p
- hsa-miR-574-5p
- hsa-miR-590-3p
- hsa-miR-615-3p
- hsa-miR-7-5p
- hsa-miR-744-5p
- hsa-miR-760
- hsa-miR-766-3p
- hsa-miR-769-5p
- hsa-miR-877-3p
- hsa-miR-877-5p
- hsa-miR-9-5p
- hsa-miR-92a-3p
- hsa-miR-92b-3p
- hsa-miR-93-5p
- hsa-miR-935
- hsa-miR-940
- hsa-miR-96-5p
- hsa-miR-98-5p
